Organism: Caenorhabditis elegans
Source: Alliance of Genome Resources disease annotations
Evidence codes: IEA electronic annotation

Associated genes (2):
- C18E9.7 (protein-tyrosine-phosphatase): implicated via orthology, IEA based on TNXB (Hsa)
- let-805 (Fibronectin type-III domain-containing protein;SHOCT domain-containing protein): implicated via orthology, IEA based on TNXB (Hsa)

Disease: Ehlers-Danlos syndrome classic-like 1
An Ehlers-Danlos syndrome that is characterized by hyperextensible skin, hypermobile joints, and tissue fragility and that has material basis in omozygous or heterozygous mutation in the tenascin-XB gene (TNXB) on chromosome 6p21.
Identifier: DOID:0080731
Synonyms: EDSCLL; EDS due to TNX deficiency; Ehlers-Danlos-like syndrome due to tenascin-X deficiency; Ehlers-Danlos syndrome caused by tenascin-X deficiency; Ehlers-Danlos syndrome, classic-like; Ehlers-Danlos syndrome due to tenascin-X deficiency
Parent terms: is a autosomal recessive disease; is a Ehlers-Danlos syndrome
